Organism: Caenorhabditis elegans
Source: WormEnrichr library GO Biological Process GeneRIF
Set type: genes linked to the term through PubMed papers that mention both

Genes (25):
- cdk-5 (Cyclin-dependent-like kinase 5)
- unc-16 (JNK-interacting protein)
- snt-1 (C2 domain-containing protein;Synaptotagmin-1)
- unc-23 (BAG domain-containing protein)
- unc-6 (Netrin unc-6)
- unc-13 (Phorbol ester/diacylglycerol-binding protein unc-13;Protein kinase C)
- unc-104 (Kinesin-like protein unc-104)
- arl-8 (ADP-ribosylation factor-like protein 8B)
- nca-2 (Ion transport domain-containing protein)
- hsp-1 (Heat shock protein hsp-1)
- rab-3 (Ras-related protein Rab-3)
- unc-14 (RUN domain-containing protein)
- rpm-1 (E3 ubiquitin-protein ligase rpm-1)
- unc-77 (Sodium leak channel NALCN)
- tax-2 (Cyclic nucleotide-binding domain-containing protein)
- mig-10 (Abnormal cell migration protein 10)
- tax-4 (Cyclic nucleotide-gated channel)
- unc-41 (Putative stoned B-like protein)
- rep-1 (Rab proteins geranylgeranyltransferase component A 1)
- atg-9 (Autophagy-related protein 9)
- pde-4 (Phosphodiesterase;putative 3',5'-cyclic-AMP phosphodiesterase pde-4)
- unc-5 (Netrin receptor unc-5)
- ptrn-1 (Patronin (microtubule-binding protein) homolog)
- abi-1 (SH3 domain-containing protein)
- lrk-1 (Leucine-rich repeat serine/threonine-protein kinase 1)

Gene list: synaptic vesicle localization (GO:0097479)
